Organism: Homo sapiens
Source: Harmonizome dataset WikiPathways Pathways 2024
Set type: pathway
Association: protein-pathway associations from curated pathways
Measurement: association by literature curation

Genes (9):
RELA, IKBKB, MAPK8, EPHB2, ERBIN, MAP3K7, CHUK, IKBKG, CD40

Set: Nod like receptor NLR signaling
Link: https://www.wikipathways.org/pathways/WP288.html
